Organism: Drosophila melanogaster
Source: FlyEnrichr library GO Biological Process 2018
Set type: genes annotated to a Gene Ontology biological process

Genes (56):
Akh, amn, AstA, AstA-R1, AstA-R2, AstC, AstC-R1, AstC-R2, Capa, CapaR, CCAP, CCAP-R, CCHa1, CCHa1-R, CCHa2, CCHa2-R, CCKLR-17D1, CG13579, CNMaR, Crz, CrzR, Dh31, Dh44, Dsk, Eh,
ETH, FMRFa, FMRFaR, Hug, ITP, Lk, Mip, Ms, MsR1, MsR2, NPF, NPFR, Nplp1, Nplp2, Nplp3, Nplp4, Pdf, Pdfr, PK1-R, PK2-R1, PK2-R2, Proc, Proc-R, Rh7, rk,
SIFa, SIFaR, sNPF, Tk, TkR86C, TkR99D

Set: neuropeptide signaling pathway (GO:0007218)
